# cargos

Organism: Homo sapiens
Source: Harmonizome dataset GeneRIF Biological Term Annotations
Set type: biological term
Association: gene-biological term associations from literature-supported statements describing functions of genes
Measurement: association by literature curation

Genes (9):
ATCAY, CHMP4A, CHMP4B, KLC1, KLC2, MYO10, SCARB2, SORT1, TGOLN2
